# phosphorylase kinase complex

Organism: Gallus gallus
Source: Gene Ontology annotations
Aspect: cellular component
Evidence codes: IBA biological aspect of ancestor; IEA electronic annotation

An enzyme complex that catalyzes the phosphorylation of phosphorylase b to form phosphorylase a.

Genes annotated directly (4):
- PHKG1 (phosphorylase kinase catalytic subunit gamma 1): part of, IEA; IBA
- PHKA1 (phosphorylase kinase regulatory subunit alpha 1): part of, IBA; IEA
- PHKA2 (phosphorylase kinase regulatory subunit alpha 2): part of, IBA
- PHKB (phosphorylase kinase regulatory subunit beta): part of, IBA; IEA

Identifier: GO:0005964
Parent terms: is a serine/threonine protein kinase complex; part of cytoplasm
